Relations of Homo sapiens ACOT7 in curated interaction databases, through Pathway Commons

ACOT7 interacts with ABCE1 (BioGRID) [PMID 35008187]; ACO2 (BioGRID) [PMID 35008187]; ACOT12 (IntAct/BioGRID) [PMID 32296183]; ACSBG1 (IntAct) [PMID 24502978]; AGR2 (BioGRID) [PMID 30575818]; AHSA1 (IntAct) [PMID 24502978]; AK2 (BioGRID) [PMID 35008187]; ALDH9A1 (BioGRID) [PMID 22863883]; ANK2 (IntAct/BioGRID) [PMID 26949739]; ANXA2 (BioGRID) [PMID 35008187]; ANXA5 (BioGRID) [PMID 35008187]; ARHGDIB (BioGRID) [PMID 35008187]; ATAD2 (IntAct) [PMID 24502978]; ATP5F1A (BioGRID) [PMID 27499296]; ATP5PB (BioGRID) [PMID 35008187]; ATXN1 (IntAct/BioGRID/HPRD) [PMID 16713569]; ATXN1L (BioGRID) [PMID 16713569]; BAG4 (IntAct/BioGRID) [PMID 32296183]; BAP1 (BioGRID) [PMID 35446349]; BRCA1 (BioGRID) [PMID 34591612]; BTRC (IntAct/BioGRID) [PMID 28514442, 33961781]; C21orf58 (BioGRID) [PMID 35008187]; CAB39L (IntAct/BioGRID) [PMID 26186194, 28514442, 33961781]; CADPS (BioGRID) [PMID 33961781]; CAMK2B (IntAct/BioGRID) [PMID 25416956, 32296183].
ACOT7 interacts with CAV1 (IntAct/BioGRID) [PMID 31980649]; CCDC102A (BioGRID) [PMID 35008187]; CCT3 (BioGRID) [PMID 35008187]; CCT4 (BioGRID) [PMID 35008187]; CCT7 (BioGRID) [PMID 35008187]; CD247 (IntAct) [PMID 24502978]; CDC42 (BioGRID) [PMID 31478661]; CDK2 (BioGRID) [PMID 21319273]; CFL2 (BioGRID) [PMID 35831314]; CFLAR (IntAct) [PMID 24502978]; CFTR (IntAct) [PMID 29924966, 36012204]; CHD8 (IntAct/BioGRID) [PMID 26949739]; COIL (BioGRID) [PMID 34079125]; COPB1 (BioGRID) [PMID 35008187]; CRYAB (IntAct/BioGRID) [PMID 25416956]; CUL3 (IntAct/BioGRID) [PMID 26949739]; DAZAP2 (IntAct/BioGRID) [PMID 32296183]; DCTD (IntAct) [PMID 32296183]; DHRS4L2 (IntAct/BioGRID) [PMID 26186194, 28514442, 33961781]; DHX9 (IntAct) [PMID 24502978]; DLC1 (IntAct/BioGRID) [PMID 24412244]; DNASE1L3 (IntAct) [PMID 24502978]; DNHD1 (IntAct) [PMID 24502978]; DSP (BioGRID) [PMID 35008187]; DSTN (BioGRID) [PMID 35831314].
ACOT7 interacts with DUSP19 (BioGRID) [PMID 27432908]; DUSP4 (BioGRID) [PMID 27432908]; DYNC1H1 (BioGRID) [PMID 35008187]; ECH1 (BioGRID) [PMID 35008187]; EEF1G (IntAct) [PMID 24502978]; EIF5A (IntAct) [PMID 24502978]; ENKD1 (IntAct/BioGRID) [PMID 32296183]; EPHA4 (IntAct) [PMID 31413325]; ETF1 (BioGRID) [PMID 35008187]; EWSR1 (IntAct) [PMID 24502978]; EXOSC6 (BioGRID) [PMID 35008187]; EZH2 (BioGRID) [PMID 36517590]; FARSA (BioGRID) [PMID 35008187]; FMR1 (IntAct/BioGRID) [PMID 26949739]; FNBP1 (BioGRID) [PMID 35008187]; FOXI2 (IntAct/BioGRID) [PMID 25609649]; FUBP1 (BioGRID) [PMID 35008187]; FXR1 (IntAct/BioGRID) [PMID 21653829]; GANAB (BioGRID) [PMID 35008187]; GAPDH (BioGRID) [PMID 22863883]; GDI1 (BioGRID) [PMID 22863883]; GFM1 (BioGRID) [PMID 35008187]; GOT1 (BioGRID) [PMID 35008187]; GOT2 (BioGRID) [PMID 35008187]; GUK1 (BioGRID) [PMID 35831314].
ACOT7 interacts with H2AZ2 (IntAct) [PMID 24502978]; H4C1 (IntAct) [PMID 24502978]; H4C11 (IntAct) [PMID 24502978]; H4C12 (IntAct) [PMID 24502978]; H4C13 (IntAct) [PMID 24502978]; H4C14 (IntAct) [PMID 24502978]; H4C15 (IntAct) [PMID 24502978]; H4C16 (IntAct) [PMID 24502978]; H4C2 (IntAct) [PMID 24502978]; H4C3 (IntAct) [PMID 24502978]; H4C4 (IntAct) [PMID 24502978]; H4C5 (IntAct) [PMID 24502978]; H4C6 (IntAct) [PMID 24502978]; H4C8 (IntAct) [PMID 24502978]; H4C9 (IntAct) [PMID 24502978]; HDAC4 (BioGRID) [PMID 27684187]; HNRNPA3 (IntAct) [PMID 24502978]; HNRNPH1 (IntAct) [PMID 24502978]; HNRNPU (IntAct) [PMID 24502978]; HOXA1 (IntAct/BioGRID) [PMID 21653829]; HSD17B10 (IntAct/BioGRID) [PMID 29128334]; HSPA1A (BioGRID) [PMID 32687490, 35831314]; HSPA1B (BioGRID) [PMID 32687490, 35831314]; HSPA5 (BioGRID) [PMID 35831314]; HSPA7 (BioGRID) [PMID 32687490, 35831314].
ACOT7 interacts with IGF2R (BioGRID) [PMID 35831314]; IQANK1 (IntAct) [PMID 24502978]; ITGB5 (BioGRID) [PMID 35008187]; KARS1 (BioGRID) [PMID 35008187]; KDM7A (BioGRID) [PMID 35008187]; KDSR (BioGRID) [PMID 33961781]; KRT14 (BioGRID) [PMID 35008187]; LMNA (BioGRID) [PMID 24623722]; LRPPRC (IntAct) [PMID 24502978]; LRRK2 (IntAct) [PMID 31046837]; MACROH2A1 (IntAct) [PMID 24502978]; MAGEA3 (IntAct/BioGRID) [PMID 32296183]; MAGEA6 (IntAct/BioGRID) [PMID 25416956, 32296183]; MAP3K7 (IntAct/BioGRID) [PMID 32707033]; MAPT (IntAct) [PMID 35063084]; MDP1 (BioGRID) [PMID 28675297]; MT-CO2 (BioGRID) [PMID 35008187]; MYC (BioGRID) [PMID 29467282]; MYLK (IntAct/BioGRID) [PMID 32707033]; NAA40 (BioGRID) [PMID 33916271]; NAP1L1 (IntAct) [PMID 24502978]; NASP (BioGRID) [PMID 35008187]; NCOA5 (BioGRID) [PMID 32296183]; NDN (BioGRID) [PMID 32529326]; NDRG1 (BioGRID) [PMID 22863883].
ACOT7 interacts with NHLRC2 (BioGRID) [PMID 22863883]; NME2 (BioGRID) [PMID 35831314]; NOLC1 (IntAct) [PMID 24502978]; NR2C2 (BioGRID) [PMID 30463901]; NTRK1 (BioGRID) [PMID 25921289]; NUDT21 (BioGRID) [PMID 35008187]; NUP205 (IntAct) [PMID 24502978]; OLA1 (BioGRID) [PMID 35008187]; OTUB1 (IntAct) [PMID 26752685]; PCBP1 (BioGRID) [PMID 26344197]; PCNP (BioGRID) [PMID 35008187]; PDIA3 (BioGRID) [PMID 22863883]; PFN1 (BioGRID) [PMID 35831314]; PHYHIPL (BioGRID) [PMID 27499296]; PKNOX1 (IntAct/BioGRID) [PMID 28514442, 33961781]; PLCG2 (BioGRID) [PMID 35008187]; PLEKHA4 (BioGRID) [PMID 31091453]; PNMA8A (BioGRID) [PMID 35008187]; POT1 (IntAct/BioGRID) [PMID 21044950]; POU6F1 (IntAct/BioGRID) [PMID 32296183]; PPA1 (BioGRID) [PMID 35008187, 35831314]; PPIA (BioGRID) [PMID 35831314]; PPIF (BioGRID) [PMID 35008187]; PRDX6 (BioGRID) [PMID 35008187]; PRKD2 (IntAct/BioGRID) [PMID 32707033].
ACOT7 interacts with PRKN (BioGRID) [PMID 35256949]; PSMA1 (BioGRID) [PMID 35008187]; PSMD1 (BioGRID) [PMID 35008187]; PSMD4 (BioGRID) [PMID 35008187]; PWP2 (IntAct) [PMID 24502978]; RAB1A (IntAct) [PMID 24502978]; RABGAP1L (IntAct/BioGRID) [PMID 28514442]; RAD23B (BioGRID) [PMID 35008187]; RAD51D (BioGRID) [PMID 33961781]; RALY (IntAct) [PMID 24502978]; RALYL (IntAct) [PMID 24502978]; RAN (BioGRID) [PMID 35831314]; RCC2 (BioGRID) [PMID 22863883]; RELT (IntAct/BioGRID) [PMID 26186194, 28514442, 33961781]; RETSAT (BioGRID) [PMID 35008187]; RHOG (BioGRID) [PMID 35008187]; RIC1 (IntAct) [PMID 24502978]; RNF41 (BioGRID) [PMID 33961781]; RPN1 (BioGRID) [PMID 35008187]; RPS14 (BioGRID) [PMID 35008187]; RPS4Y1 (BioGRID) [PMID 33961781]; RRBP1 (BioGRID) [PMID 35008187, 35831314]; SAR1B (BioGRID) [PMID 35271311]; SART3 (BioGRID) [PMID 35008187]; SFXN1 (BioGRID) [PMID 35008187].
ACOT7 interacts with SH2D3C (IntAct/BioGRID) [PMID 31980649]; SIPA1L1 (BioGRID) [PMID 35008187]; SLC25A5 (IntAct) [PMID 24502978]; SOD1 (IntAct/BioGRID) [PMID 29128334]; SORD (BioGRID) [PMID 22863883]; SPATC1L (IntAct/BioGRID) [PMID 32296183]; SRP72 (BioGRID) [PMID 35008187]; SSB (BioGRID) [PMID 35008187]; TALDO1 (BioGRID) [PMID 35008187]; TBCA (BioGRID) [PMID 35008187]; TBL2 (BioGRID) [PMID 35008187]; TCOF1 (BioGRID) [PMID 35008187]; TERF1 (IntAct/BioGRID) [PMID 21044950]; THAP1 (IntAct/BioGRID) [PMID 25416956, 32296183]; TINF2 (IntAct/BioGRID) [PMID 21044950]; TIPARP (BioGRID) [PMID 35439318]; TNFAIP8 (BioGRID) [PMID 22863883]; TRIM28 (BioGRID) [PMID 29955894]; TRIM67 (BioGRID) [PMID 36215168]; UBE3A (BioGRID) [PMID 29511261]; UBQLN1 (IntAct/BioGRID) [PMID 25416956, 32296183]; UBQLN2 (IntAct/BioGRID) [PMID 32296183]; UBXN1 (IntAct/BioGRID) [PMID 32296183]; USP48 (BioGRID) [PMID 35008187]; YIPF6 (HPRD) [PMID 16189514].
ACOT7 interacts with YTHDF2 (BioGRID) [PMID 35008187]; ZDHHC5 (IntAct) [PMID 31402609]; ZNF438 (IntAct/BioGRID) [PMID 32296183]; ZRANB1 (BioGRID) [PMID 35944360].